Organism: Homo sapiens
Source: Alliance of Genome Resources disease annotations
Evidence codes: IAGP association of genotype and phenotype

Associated genes (1):
- MYOZ2 (myozenin 2): implicated, IAGP

Disease: hypertrophic cardiomyopathy 16
A familial hypertrophic cardiomyopathy that has material basis in heterozygous mutation in the MYOZ2 gene on chromosome 4q26.
Identifier: DOID:0110322
Synonyms: cardiomyopathy familial hypertrophic 16; CMH16; MYOZ2-RELATED CONDITION
Parent terms: is a familial hypertrophic cardiomyopathy
